# PMC8863667-Table 1.docx-0-GSE13522 CTRL VS T CRUZI Y STRAIN INF SKIN 129 MOUSE UP 2

Organism: Homo sapiens
Source: Enrichr library Rummagene signatures
Set type: gene sets mined from supplementary tables of open-access papers
Resource: https://rummagene.com/

Labelled up (39):
- NR6A1 (nuclear receptor subfamily 6 group A member 1)
- NRN1L (neuritin 1 like)
- NRP1 (neuropilin 1)
- OC90 (otoconin 90)
- PANX3 (pannexin 3)
- PARD6G (par-6 family cell polarity regulator gamma)
- PCLO (piccolo presynaptic cytomatrix protein)
- PGLYRP4 (peptidoglycan recognition protein 4)
- PHEX (phosphate regulating endopeptidase X-linked)
- PKHD1 (PKHD1 ciliary IPT domain containing fibrocystin/polyductin)
- PLA2G1B (phospholipase A2 group IB)
- PLA2G4F (phospholipase A2 group IVF)
- PLCD3 (phospholipase C delta 3)
- PLIN5 (perilipin 5)
- PNPLA1 (patatin like domain 1, omega-hydroxyceramide transacylase)
- POMGNT2 (protein O-linked mannose N-acetylglucosaminyltransferase 2 (beta 1,4-))
- POU2F3 (POU class 2 homeobox 3)
- PRR15L (proline rich 15 like)
- PSMB11 (proteasome subunit beta 11)
- RAPSN (receptor associated protein of the synapse)
- RARRES1 (retinoic acid receptor responder 1)
- RASGRF1 (Ras protein specific guanine nucleotide releasing factor 1)
- RBM20 (RNA binding motif protein 20)
- RBP7 (retinol binding protein 7)
- RDH8 (retinol dehydrogenase 8)
- REPS1 (RALBP1 associated Eps domain containing 1)
- RPRD1B (regulation of nuclear pre-mRNA domain containing 1B)
- RRS1 (regulator of ribosome synthesis 1)
- RSPH14 (radial spoke head 14 homolog)
- S100A11 (S100 calcium binding protein A11)
- S100A16 (S100 calcium binding protein A16)
- SCARA3 (scavenger receptor class A member 3)
- SDC4 (syndecan 4)
- SEMA6A (semaphorin 6A)
- SND1 (staphylococcal nuclease and tudor domain containing 1)
- SOHLH1 (spermatogenesis and oogenesis specific basic helix-loop-helix 1)
- SPECC1 (sperm antigen with calponin homology and coiled-coil domains 1)
- SRC (SRC proto-oncogene, non-receptor tyrosine kinase)
- SRY (sex determining region Y)

Study: PMC8863667, GSE13522
